# wing disc dorsal/ventral pattern formation

Organism: Drosophila melanogaster
Source: Gene Ontology annotations
Aspect: biological process
Evidence codes: IEP expression pattern; IGI genetic interaction; IMP mutant phenotype; TAS traceable author statement

The establishment, maintenance and elaboration of the dorsal/ventral axis of the wing disc, a precursor to the adult wing.

Genes annotated directly (54):
- 14-3-3epsilon (14-3-3epsilon): involved in, IGI with Bx, ap PMID:18202376
- AnxB9 (Annexin B9): involved in, IGI with Bx, ap PMID:18202376
- ap (apterous): involved in, TAS PMID:11253649; IMP PMID:16307735; IGI with Bx, ap PMID:18202376
- capt (capulet): involved in, IMP PMID:16049109
- cbt (cabut): involved in, IGI with Bx, ap PMID:18202376
- CG14073 (uncharacterized protein): involved in, IGI with Bx, ap PMID:18202376
- CG1943 (uncharacterized protein): involved in, IGI with Bx, ap PMID:18202376
- CG4477 (uncharacterized protein): involved in, IGI with Bx, ap PMID:18202376
- CG5890 (uncharacterized protein): involved in, IGI with Bx, ap PMID:18202376
- CG8149 (uncharacterized protein): involved in, IGI with Bx, ap PMID:18202376
- CG8369 (uncharacterized protein): involved in, IGI with Bx, ap PMID:18202376
- CG8405 (uncharacterized protein): involved in, IGI with Bx, ap PMID:18202376
- chm (chameau): involved in, IGI with Bx, ap PMID:18202376
- cic (capicua): involved in, IGI with Bx, ap PMID:18202376
- Cow (Carrier of Wingless): involved in, IMP PMID:25360738
- crb (crumbs): involved in, IMP PMID:16440003
- dally (division abnormally delayed): involved in, IGI with wg PMID:15647319; IMP PMID:15647319
- Delta (delta): involved in, IMP PMID:16049109
- dlp (dally-like): involved in, IEP PMID:15647319; IGI with wg PMID:15647319
- drpr (draper): involved in, IGI with Bx, ap PMID:18202376
- E(spl)mgamma-HLH (Enhancer of split mgamma, helix-loop-helix): involved in, IGI with Bx, ap PMID:18202376
- fng (fringe): involved in, IMP PMID:10935626; IGI with Bx, ap PMID:18202376; IMP PMID:23152840
- gammaSnap1 (gamma Soluble NSF attachment protein 1): involved in, IGI with Bx, ap PMID:18202376
- H (Hairless): involved in, IMP PMID:16307735
- lilli (lilliputian): involved in, IGI with Bx, ap PMID:18202376
- MFS14 (Major Facilitator Superfamily Transporter 14): involved in, IGI with Bx, ap PMID:18202376
- mir-14 (mir-14 stem loop): involved in, IGI with Bx, ap PMID:18202376
- mir-279 (mir-279 stem loop): involved in, IGI with Bx, ap PMID:18202376
- mir-282 (mir-282 stem loop): involved in, IGI with Bx, ap PMID:18202376
- Mpcp2 (Mitochondrial phosphate carrier protein 2): involved in, IGI with Bx, ap PMID:18202376
- Mrp4 (Multidrug resistance protein 4): involved in, IGI with Bx, ap PMID:18202376
- mts (microtubule star): involved in, IMP PMID:19556239
- N (Notch): involved in, IMP PMID:16049109
- nmd (no mitochondrial derivative): involved in, IGI with Bx, ap PMID:18202376
- nmo (nemo): involved in, IMP PMID:15169756
- Notum (notum): involved in, IGI with dally PMID:15647319
- nuf (nuclear fallout): involved in, IGI with Bx, ap PMID:18202376
- osa (osa): involved in, IGI with Bx, ap PMID:18202376
- Pcif1 (Phosphorylated CTD-interacting factor 1): involved in, IGI with Bx, ap PMID:18202376
- peb (pebbled): involved in, IGI with dally PMID:15647319
- pnt (pointed): involved in, IGI with Bx, ap PMID:18202376
- Psn (Presenilin): involved in, IMP PMID:16307735
- Rab7 (Rab7): involved in, IMP PMID:19000840
- sbb (scribbler): involved in, IGI with Bx, ap PMID:18202376
- shn (schnurri): involved in, IGI with Bx, ap PMID:18202376
- skd (skuld): involved in, IGI with Bx, ap PMID:18202376
- Slh (SLY-1 homologous): involved in, IGI with Bx, ap PMID:18202376
- sno (strawberry notch): involved in, IMP PMID:9171377
- Su(dx) (Suppressor of deltex): involved in, IMP PMID:12648496
- Su(H) (Suppressor of Hairless): involved in, IGI with Psn PMID:16307735; IMP PMID:23152840
- Su(Tpl) (Suppressor of Triplolethal): involved in, IGI with Bx, ap PMID:18202376
- Sulf1 (Sulfated): involved in, IMP PMID:21305649
- tara (taranis): involved in, IGI with Bx, ap PMID:18202376
- vg (vestigial): involved in, IMP PMID:12485165

Identifier: GO:0048190
Synonyms: wing disc dorsal-ventral pattern formation; wing disc dorsoventral pattern formation
Parent terms: is a dorsal/ventral pattern formation, imaginal disc; is a wing disc pattern formation
